Organism: Drosophila melanogaster
Source: Gene Ontology annotations
Aspect: molecular function
Evidence codes: IEA electronic annotation

Genes annotated directly (1):
- GluRS-m (Glutamyl-tRNA synthetase, mitochondrial): enables, IEA

GO term: glutamate-tRNA(Gln) ligase activity
Catalysis of the reaction: tRNA(Glx) + L-glutamate + ATP = glutamyl-tRNA(Glx) + diphosphate + AMP.
Identifier: GO:0050561
Synonyms: glutamate-tRNAGln ligase activity
Parent terms: is a aminoacyl-tRNA ligase activity
